Regulator: mmu-miR-744-3p
Species: Mus musculus
Database: RegNetwork

Targets (15):
Pcdh19, Nrxn1, Ptprb, Raly, Sh3bgrl3, Rnf25, Eif5a, Vmp1, Rprd2, Smg7, Bmal1, Kdm6a, Srgap1, Poln, Lin28b
